Disease: X-linked dyserythropoietic anemia
Species: Rattus norvegicus
Database: Rat Genome Database disease ontology annotations
Description: An anemia characterized by early-onset anemia and bone marrow erythroid hypoplasia with variable neutropenia that has material basis in hemizygous splice-site mutation in the GATA1 gene on chromosome Xp11.23. This mutaion impairs expression of the long isoform of GATA1 but expression of a short form is seen.
Identifier: DOID:0112156
Synonyms: XLANP; X-linked anemia with/without neutropenia and/or platelet abnormalities; X-linked anemia with or without neutropenia and/or platelet abnormalities; X-linked dyserythropoietic anemia with abnormal platelets and neutropenia
Parent terms: is a X-linked recessive disease; is a neutropenia; is a blood platelet disease; is a anemia
Evidence codes: ISO sequence orthology

Genes annotated directly (1):
- Gata1 (GATA binding protein 1): ISO from OMIM; ISO from ClinVar PMID:11809723
